Organism: Homo sapiens
Source: miEAA, NPInter mature

microRNAs (5):
- hsa-miR-760
- hsa-miR-19a-3p
- hsa-miR-19b-1-5p
- hsa-miR-615-3p
- hsa-miR-223-3p

microRNA set: WBP1L
